# CNOT2

Organism: Homo sapiens
Source: Harmonizome dataset Pathway Commons Protein-Protein Interactions
Set type: interacting protein
Association: protein-protein associations from low-throughput or high-throughput protein-protein interaction data
Measurement: association by data aggregation

CCR4-NOT transcription complex, subunit 2. This gene encodes a subunit of the multi-component CCR4-NOT complex. The CCR4-NOT complex regulates mRNA synthesis and degradation and is also thought to be involved in mRNA splicing, transport and localization. The encoded protein interacts with histone deacetylases and functions as a repressor of polymerase II transcription. Alternatively spliced transcript variants have been observed for this gene. [provided by RefSeq, Dec 2010] (NCBI Entrez Gene Database, 4848)

Genes (94):
CNOT3 EIF4A3 SHANK2 CEP97 IGF2BP3 PAN3 YBX1 CNOT8 CNOT9 DHX30 EIF4G1 SS18 LARP1 TNRC6A VCP DDX21 ATR EIF4A1 KPNB1 GLA RAVER1 PDIA6 SMAD4 UBAP2L HNF4A
NLK ALDH7A1 RC3H2 HNRNPM TNRC6B OBI1 VIM CAPZA2 ZCCHC3 SLC1A5 RC3H1 IGF2BP1 CCP110 YBX3 EIF4A2 STOML2 HSD17B4 AGO2 CNOT6 MOV10 NCOR2 PAIP1 PHB2 FHL2 PAN2
AFG3L2 CNOT12 PABPC4 TOB2 IGF2BP2 TNRC6C WDCP RACK1 DDB1 CNOT10 FAM222B PCBP2 DDX3X SERBP1 HNRNPC RANGAP1 UPF1 SKI RANBP2 CNOT7 CAPZA1 ILF2 FAM222A P4HB EIF4E
BACH1 PASK PABPC1 TLE3 CNOT11 RBMX UBC TRPS1 TOB1 EIF4B HDAC3 GPS2 BTG3 PYCR2 CKB CNOT1 NCOR1 PKM CNOT6L

Link: http://www.ncbi.nlm.nih.gov/gene/4848
